Organism: Homo sapiens
Source: Probes & Drugs

Targets (16):
- REP: biochemical pActivity 5.5
- HTR1F (5-hydroxytryptamine receptor 1F): biochemical pActivity 5.89
- HTR5BP (5-hydroxytryptamine receptor 5B, pseudogene): biochemical pActivity 5.89
- HTR1B (5-hydroxytryptamine receptor 1B): biochemical pActivity 5.89
- HTR2C (5-hydroxytryptamine receptor 2C): biochemical pActivity 5.89
- HTR4 (5-hydroxytryptamine receptor 4): biochemical pActivity 5.89
- HTR3A (5-hydroxytryptamine receptor 3A): biochemical pActivity 5.89
- HTR5A (5-hydroxytryptamine receptor 5A): biochemical pActivity 5.89
- HTR1D (5-hydroxytryptamine receptor 1D): biochemical pActivity 5.89
- HTR2B (5-hydroxytryptamine receptor 2B): biochemical pActivity 5.89
- HTR2A (5-hydroxytryptamine receptor 2A): biochemical pActivity 5.89
- HTR1A (5-hydroxytryptamine receptor 1A): biochemical pActivity 5.89
- HTR6 (5-hydroxytryptamine receptor 6): biochemical pActivity 5.89
- HTR7 (5-hydroxytryptamine receptor 7): biochemical pActivity 5.89
- HTR3B (5-hydroxytryptamine receptor 3B): biochemical pActivity 5.89
- TAAR1 (trace amine associated receptor 1): cellular pActivity 5.84

Compound: PD158977
